Set: Mitral stenosis (HP:0001718)
Species: Homo sapiens
Database: Enrichr library Human Phenotype Ontology
Set type: genes associated with a phenotype
Resource: http://www.human-phenotype-ontology.org/

Genes (9):
CCNQ, NOTCH2, GBA1, FBN1, ADAMTSL2, CHST3, PRKAR1A, HGD, ABCC6
